# regulation of somitogenesis

Organism: Mus musculus
Source: miEAA, miRPathDB GO Biological process mature

microRNAs (2):
mmu-miR-291a-5p mmu-miR-291b-5p
